Organism: Mus musculus
Source: CellMarker 2.0
Tissue: Sinoatrial node
Condition: normal

Marker genes (1):
- Cd163 (CD163 antigen): experiment (PMID 31253831)

Cell type: M2 macrophage, Sinoatrial node
Cell Ontology: CL:0000890
Papers: Quantitative proteomics and single-nucleus transcriptomics of the sinus node elucidates the foundation of cardiac pacemaking. Nature communications 2019 (PMID 31253831)
